# GRK7 (G protein-coupled receptor kinase 7)

Organism: Homo sapiens
Source: PTMsigDB
Category: kinase substrate sites from in vitro kinase-to-phosphosite screens

Substrates and sites (88):
- SLC1A3 (solute carrier family 1 member 3): S467
- MDH1 (malate dehydrogenase 1): S243
- MCM3 (minichromosome maintenance complex component 3): S711
- PDXDC1 (pyridoxal dependent decarboxylase domain containing 1): S633; S688; T629
- APEH (acylaminoacyl-peptide hydrolase): S185
- ASMTL (acetylserotonin O-methyltransferase like): S181
- USP14 (ubiquitin specific peptidase 14): S457
- PDE3A (phosphodiesterase 3A): S623
- XPO1 (exportin 1): S1031
- DIABLO (diablo IAP-binding mitochondrial protein): S177
- P30508: S360
- RIOK2 (RIO kinase 2): S332; S335
- PDCL (phosducin like): S296
- NAP1L1 (nucleosome assembly protein 1 like 1): S10
- DYNLL1 (dynein light chain LC8-type 1): S14
- MAPK1IP1L (mitogen-activated protein kinase 1 interacting protein 1 like): S2
- MFAP1 (microfibril associated protein 1): S118
- HNRNPDL (heterogeneous nuclear ribonucleoprotein D like): S8
- HSP90AB1 (heat shock protein 90 alpha family class B member 1): S718
- PDIA3 (protein disulfide isomerase family A member 3): S474
- PTGES3 (prostaglandin E synthase 3): S118
- TMOD3 (tropomodulin 3): S25
- GMPS (guanosine monophosphate synthase): S8
- PLA2G4A (phospholipase A2 group IVA): S731
- CCDC6 (coiled-coil domain containing 6): S327
- FASN (fatty acid synthase): S2198
- ST13 (ST13 Hsp70 interacting protein): S76; S79
- BCL2L13 (BCL2 like 13): S420
- NAP1L4 (nucleosome assembly protein 1 like 4): S125; T117
- ATP5F1A (ATP synthase F1 subunit alpha): S53
- ANXA2 (annexin A2): S127
- NCK1 (NCK adaptor protein 1): S96
- SLK (STE20 like kinase): S518
- EIF3B (eukaryotic translation initiation factor 3 subunit B): S152; S154; S164
- TCOF1 (treacle ribosome biogenesis factor 1): S85; S88
- CPSF2 (cleavage and polyadenylation specific factor 2): S423
- EIF2S1 (eukaryotic translation initiation factor 2 subunit alpha): T279; T281
- Q16637-4: S31
- TTC1 (tetratricopeptide repeat domain 1): S83; S90
- TRIM28 (tripartite motif containing 28): S479
- DHX9 (DExH-box helicase 9): S125
- HDAC2 (histone deacetylase 2): S392; S394
- P4HB (prolyl 4-hydroxylase subunit beta): S88
- NASP (nuclear autoantigenic sperm protein): S433; S63
- USP47 (ubiquitin specific peptidase 47): S815
- HDAC1 (histone deacetylase 1): S421; S423
- FANCD2 (FA complementation group D2): S891
- SHTN1 (shootin 1): S473
- RPLP0 (ribosomal protein lateral stalk subunit P0): S242
- RANBP2 (RAN binding protein 2): S2493
- HSPH1 (heat shock protein family H (Hsp110) member 1): S469
- VIM (vimentin): S459
- SND1 (staphylococcal nuclease and tudor domain containing 1): S150
- KRI1 (KRI1 homolog): S152
- ABCF1 (ATP binding cassette subfamily F member 1): S595
- RPS3 (ribosomal protein S3): S35
- GBF1 (golgi brefeldin A resistant guanine nucleotide exchange factor 1): S1320
- SAFB2 (scaffold attachment factor B2): S207
- SLC3A2 (solute carrier family 3 member 2): T106; T5
- KPNA4 (karyopherin subunit alpha 4): S60
- PTEN (phosphatase and tensin homolog): S370
- TNPO1 (transportin 1): S331
- HTATSF1 (HIV-1 Tat specific factor 1): S600
- CTPS1 (CTP synthase 1): S578
- GPN1 (GPN-loop GTPase 1): S338
- NCAPH (non-SMC condensin I complex subunit H): S733
- EIF2S2 (eukaryotic translation initiation factor 2 subunit beta): S105
- WASHC2A (WASH complex subunit 2A): S1032
- KPNA2 (karyopherin subunit alpha 2): S88
- EEF1E1 (eukaryotic translation elongation factor 1 epsilon 1): S8
- CTPS2 (CTP synthase 2): S574
- HSP90AA1 (heat shock protein 90 alpha family class A member 1): S263; S726; T725
- UBXN7 (UBX domain protein 7): S280; S285; S288
- EIF3J (eukaryotic translation initiation factor 3 subunit J): S20
- FKBP4 (FKBP prolyl isomerase 4): S15
- DNAAF2 (dynein axonemal assembly factor 2): S725
- CDC5L (cell division cycle 5 like): T510
- DCTN1 (dynactin subunit 1): S380
- UBE4B (ubiquitination factor E4B): S118; S124
- GAPVD1 (GTPase activating protein and VPS9 domains 1): S576
- YWHAE (tyrosine 3-monooxygenase/tryptophan 5-monooxygenase activation protein epsilon): S233
- CSE1L (chromosome segregation 1 like): S366
- STRAP (serine/threonine kinase receptor associated protein): S351
- NAA10 (N-alpha-acetyltransferase 10, NatA catalytic subunit): S198; S201
- USO1 (USO1 vesicle transport factor): S952
- EIF4EBP1 (eukaryotic translation initiation factor 4E binding protein 1): S112
- IPO5 (importin 5): S845
- PODXL2 (podocalyxin like 2): S520; T527
